microRNA set: P04391 Oxytocin receptor mediated signaling pathway
Species: Homo sapiens
Database: miEAA, miRWalk Pathways mature

microRNAs (60):
- hsa-miR-425-5p
- hsa-miR-19b-3p
- hsa-miR-124-3p
- hsa-miR-324-5p
- hsa-miR-101-3p
- hsa-miR-505-3p
- hsa-miR-181a-5p
- hsa-miR-9-5p
- hsa-miR-29c-3p
- hsa-miR-331-3p
- hsa-miR-92b-3p
- hsa-miR-744-5p
- hsa-miR-100-5p
- hsa-miR-615-3p
- hsa-miR-26b-5p
- hsa-miR-1914-3p
- hsa-let-7e-5p
- hsa-miR-16-5p
- hsa-miR-744-3p
- hsa-miR-7-5p
- hsa-miR-142-3p
- hsa-miR-148a-3p
- hsa-miR-30a-5p
- hsa-miR-423-5p
- hsa-miR-342-3p
- hsa-miR-335-5p
- hsa-miR-27a-3p
- hsa-miR-589-3p
- hsa-miR-103a-3p
- hsa-miR-197-3p
- hsa-miR-320a-3p
- hsa-let-7b-5p
- hsa-miR-34a-5p
- hsa-miR-31-5p
- hsa-miR-130b-3p
- hsa-miR-192-5p
- hsa-miR-30c-5p
- hsa-miR-1-3p
- hsa-miR-106a-5p
- hsa-miR-128-3p
- hsa-miR-17-5p
- hsa-miR-215-5p
- hsa-miR-27b-3p
- hsa-miR-186-5p
- hsa-miR-375-3p
- hsa-miR-505-5p
- hsa-miR-155-5p
- hsa-miR-133a-3p
- hsa-miR-92a-3p
- hsa-miR-96-5p
- hsa-miR-98-5p
- hsa-miR-196b-5p
- hsa-miR-23a-3p
- hsa-miR-193b-3p
- hsa-miR-21-5p
- hsa-miR-205-5p
- hsa-miR-24-2-5p
- hsa-miR-17-3p
- hsa-miR-93-5p
- hsa-miR-484
